Cell type: Podocytes, Kidney
Species: Mus musculus
Database: singleCellBase
Papers: Single-cell transcriptomics of the Mouse kidney reveals potential cellular targets of kidney disease | Single-cell transcriptomics of 20 Mouse organs creates a Tabula Muris | Single cell analysis of the developing Mouse kidney provides deeper insight into marker gene expression and ligand-receptor crosstalk | Cell profiling of mouse acute kidney injury reveals conserved cellular responses to injury | Fluid-electrolyte homeostasis requires histone deacetylase function
Tissue: Kidney

Markers, PMID 29622724 (2):
- Nphs2 (nephrosis 2, podocin)
- Nphs1 (nephrosis 1, nephrin)

Markers, PMID 30283141 (3):
Mme, Podxl, Wt1

Markers, PMID 31118232 (2):
Nphs1, Mafb

Markers, PMID 31118232 (2):
Mafb, Nphs1

Markers, PMID 32571916 (1):
- Nphs2 (nephrosis 2, podocin)

Markers, PMID 32673289 (2):
- Nphs1 (nephrosis 1, nephrin)
- Nphs2 (nephrosis 2, podocin)

Markers, PMID 33301705 (1):
- Slc3a1 (solute carrier family 3, member 1)

Markers, PMID 33420268 (2):
- Nphs1 (nephrosis 1, nephrin)
- Nphs2 (nephrosis 2, podocin)
